Organism: Bos taurus
Source: Gene Ontology annotations
Aspect: biological process
Evidence codes: IEA electronic annotation

Genes annotated directly (1):
- DUSP10 (dual specificity phosphatase 10): involved in, IEA

GO term: negative regulation of epithelium regeneration
Any process that stops, prevents or reduces the frequency, rate or extent of epithelium regeneration.
Identifier: GO:1905042
Synonyms: down regulation of epithelium regeneration; down regulation of regeneration of epithelium; down-regulation of epithelium regeneration; down-regulation of regeneration of epithelium; downregulation of epithelium regeneration; downregulation of regeneration of epithelium
Parent terms: is a negative regulation of developmental growth; is a regulation of epithelium regeneration
Regulates: negatively regulates epithelium regeneration
